Organism: Homo sapiens
Source: MSigDB 2026.2.Hs, Human Phenotype Ontology

Members (99):
ABCC9, ACAN, ADNP, ALDH6A1, ASPH, ATXN7L3, BCOR, BMP2, BMPR1B, BPTF, C2CD3, CACHD1, CCDC22, CDK10, CEP295, CHST11, COL2A1, CREBBP, CSNK2A1, DLX5, DNM1L, DVL1, EBP, EFNB1, EP300,
FGF9, FGFR1, FGFR2, FGFR3, FLNA, GATA6, GDF5, GJA5, GJA8, GLI3, GPC3, GPC4, HIVEP2, HNRNPR, HOXA13, HOXD13, HPGD, HYAL2, IFT122, IL11RA, KCNH1, KDM6B, KIAA0753, KMT2B, KMT2D,
LBR, LRP4, MARK2, MED12, MEIS2, NAA10, NBAS, NEK1, NKX2-5, NKX2-6, NOG, NPR2, NXN, PDE4D, PIGL, PIGO, POGZ, PPP2R1A, PRKG2, PUF60, PYCR2, RHOA, RNU5B-1, ROR2, SATB2,
SCNM1, SETBP1, SF3B4, SIAH1, SLC13A1, SLC6A1, SLC6A11, SMARCA2, SMC1A, SUMF1, TAF6, TBCK, TBX1, TNNT3, TRPM3, TWIST1, UBAP2L, UBE2A, USP9X, WDPCP, WNT5A, ZEB2, ZMIZ1, ZMYM2

Gene list: HP_BROAD_TOE
Broad toe. Visible increase in width of the non-hallux digit without an increase in the dorso-ventral dimension. [PMID:19125433]
Exact source: HP:0001837
